plasma membrane raft
Candida dubliniensis CD36, Gene Ontology annotations

A membrane raft that is part of the plasma membrane.

Identifier: GO:0044853
Parent terms: is a membrane raft; is a plasma membrane region
Aspect: cellular component
Evidence codes: IEA electronic annotation

Genes annotated directly (2):
- MYO5 (myosin 5): located in, IEA
- SSO2 (syntaxin): located in, IEA
